neuropeptide receptor activity (GO:0008188)
Danio rerio, FishEnrichr library GO Molecular Function 2018

Set type: genes annotated to a Gene Ontology molecular function

Genes (22):
- cysltr1 (cysteinyl leukotriene receptor 1)
- cysltr2a (cysteinyl leukotriene receptor 2a)
- cysltr2b (cysteinyl leukotriene receptor 2b)
- gal (galanin and GMAP prepropeptide)
- galr1a (galanin receptor 1a)
- galr1b (galanin receptor 1b)
- galr2a (galanin receptor 2a)
- galr2b (galanin receptor 2b)
- gpr143 (G protein-coupled receptor 143)
- kiss1ra (KISS1 receptor a)
- kiss1rb (KISS1 receptor b)
- ltb4r (leukotriene B4 receptor)
- ltb4r2a (leukotriene B4 receptor 2a)
- ltb4r2b (leukotriene B4 receptor 2b)
- mc2r (melanocortin 2 receptor)
- oprm1 (opioid receptor, mu 1)
- rxfp3 (relaxin family peptide receptor 3)
- si:dkey-148a17
- sstr1a (somatostatin receptor 1a)
- sstr5 (somatostatin receptor 5)
- tacr3a (tachykinin receptor 3a)
- tacr3l (tachykinin receptor 3-like)
